Phenotype: increased white adipose tissue apoptosis
Species: Mus musculus
Database: Mouse Genome Informatics, Mammalian Phenotype annotations of single-gene genotypes
Description: increase in the number of white adipose tissue cells undergoing programmed cell death
Identifier: MP:0031600
Synonyms: elevated WAT apoptosis; increased WAT apoptosis
Parent terms: is a increased adipose tissue apoptosis; is a abnormal white adipose tissue apoptosis

Genes whose perturbation gives this phenotype (1):
- Serpina3c (serine (or cysteine) peptidase inhibitor, clade A, member 3C): Serpina3c<em1Smoc>/Serpina3c<em1Smoc> PMID:35436587
